# Carcinoma, Basal Cell

Organism: Homo sapiens
Source: DisGeNET, all sources
Class: Neoplastic Process

Score 0.3 or more (29):
SMO RASA1 MC1R PTCH1 TP53 BAP1 PTCH2 PIK3CA SUFU CLPTM1L TYR XPA SLC45A2 GLI2 IL6 KRT5 XRCC3 MYCN ASIP TERT LATS1 ERBB2 PTPN14 ACTRT1 KRT17
PPP6C RB1 WHR1 FBXW7

Score 0.1 to 0.3 (58):
ERCC2, HRAS, FAS, APC, FASLG, CYLD, MLH1, MSH2, OCA2, TGFBR2, TGM3, XPC, BRCA1, BRCA2, ERCC4, KRAS, LMNA, NRAS, PMS2, RGS22, PADI6, CDKN2B-AS1, ATM, BCL2, BMPR1A,
CASP10, CDKN2A, CTNNB1, DDB2, EGFR, ERCC3, ERCC5, GLI1, GSTM1, MSH6, EPCAM, NTHL1, PMS1, POLH, PRKCD, PTGS2, RPS20, TNF, VDR, RECQL4, KEAP1, RASGRP1, CIB1, CHEK2, TMC6,
FAN1, DICER1, MLH3, SEMA4A, PALB2, WNT10A, C11orf65, LINC00513

Score below 0.1, mostly text-mined (470):
IL10, GSTT1, MT-CO2, HPGDS, BRAF, CYP2D6, STAT3, MTCO2P12, H3P10, SHH, CD34, GSTP1, RPE65, TP63, LOC110806263, ACTB, CCND1, CD44, CYP2B6, ACE, CXCL8, MMP11, MMP13, MTHFR, MYB,
PIK3CB, PIK3CD, PIK3CG, TAC1, UVRAG, YAP1, PPP1R13L, CKAP4, KRT20, SLCO6A1, GSTK1, AGT, AKT1, BAX, BMI1, CASP8, CDKN2B, CYP1A1, F9, FOXM1, FN1, GDF1, HIF1A, IL2, IRF4,
KRT19, MMP2, MMP3, MMP9, MT-CO1, NOTCH1, TAS2R38, PTGS1, RET, RNH1, CXCL12, TGFB2, XRCC1, CXCR4, CCDC6, LGR5, PDE5A, TLR7, SHC3, ALK, AR, RUNX3, CD68, CTSH, CYP24A1,
DEFB1, DSG2, EGF, ELN, ERBB3, ERCC1, MTOR, GLI3, GSTM3, HLA-C, ICAM1, IFNG, IGFBP2, LGALS3, SMAD2, MDM2, MME, MMP12, NCAM1, NT5E, OGG1, PCNA, POMC, MAPK3, MAP2K7,
REN, S100A7, SFRP5, SOX2, TGFB1, TIMP2, TWIST1, VEGFA, SLC25A16, FST, PDPN, RNF139, SIRT1, GREM1, SETD2, CD274, IL22, HHIP, LIAT1, CD24, BCC1, BCC2, PLIN2, ADRA1A, ADRA2B,
AEBP1, JAG1, AGTR1, AGTR2, AKT2, ALDH1A1, ANXA1, APOA1, APOE, ATF4, ATR, BAAT, BCAT2, BGN, BNC1, BMP2, BRS3, CALB2, CAPN1, CAPN2, RUNX2, CD3E, CD38, CDH13, CDK4,
CDX2, CEBPD, CHKA, CHRM2, CHUK, COMP, COX8A, CPOX, CRABP1, CREBBP, CRK, CRP, CRYZ, MAPK14, CSF2, CCN2, CTLA4, CTSK, CYP27A1, CYP27B1, BRINP1, DCN, DEFB4A, NQO1, DLX3,
DSG3, TYMP, S1PR3, EDN1, EDNRA, EGR3, EIF4E, EPHA1, ERCC6, ESR1, ESR2, ETFA, EZH2, PTK2B, FAP, FCGR1A, FCGR1BP, FGF2, FGFR3, FGFR2, FGFR4, FHIT, FOXC2, FOXE1, FLT1,
FOS, GAP43, GAPDH, GATA3, GATA6, GC, GEM, GJA1, GLRX, CXCR3, GPR42, NR3C1, HAL, HAS3, HDAC1, HGF, HLA-DRB1, HMGB1, HMGA1, HOXB4, HES1, HTR2A, IFNA1, IFNA13, IGFBP7,
CCN1, IL1B, IL2RA, IL17A, ILK, ING1, ING2, CXCL10, ISG20, ITGAM, ITGB1, IVL, JUN, CD82, KIR2DS3, KIR3DL1, KRT15, LCN2, SMAD4, SMAD7, MAL, MCAM, MCL1, KITLG, CXCL9,
MMP8, MMP10, CD200, MRC1, MSH3, MSI1, MUC1, MYCLP1, NBN, NDUFA1, NEO1, NF1, NFIB, NID1, NME1, NNMT, NOS2, ODC1, SERPINE1, PRKN, PDCD1, PDGFA, PDGFRA, PDGFRB, PFN1,
PGF, PI3, PLAGL1, PLAU, PLAUR, PLG, PPT1, PRKAA1, PRKAA2, PRKAB1, MAPK1, PTPN1, PTPRC, RARB, PLAAT4, ROS1, S100A4, SC5D, CCL2, CCL5, CXCL11, SIAH1, SLC2A1, SNAI2, SMARCA4,
SOAT1, SOD2, SOX9, SOX10, SRF, SRPK1, SSTR4, STAT1, STAT5A, STAT5B, STAT6, STK11, TAT, TBX1, TAFAZZIN, TCF7L2, TDO2, TEK, TGFB3, TGFBR1, THBD, TLE1, TMPO, TNFRSF1B, TP53BP1,
TSC2, NR1H2, VIM, NSD2, WNT1, WNT5A, XRCC2, ZNF24, ZNF189, AIMP2, HMGA2, IFT88, SLC7A5, HYAL3, SOCS1, BTRC, WASL, SOCS3, PRC1, SLC7A7, DNAJA3, MTA1, LPAR2, KLF4, COX5A,
GRAP2, NTN1, AKAP12, RGS6, MTSS1, SCO2, ABCB6, NAMPT, BTN3A3, NDRG1, IFI30, CAP1, AHSA1, IGF2BP1, KHDRBS1, CXCR6, KDM5B, POLR1G, HPSE, ERP29, KIF3A, RASSF1, PHLDA1, SIRT2, DKK1,
ARC, MAU2, SIRT3, SLC7A8, RNF19A, POT1, POLDIP2, INVS, INTU, SLC27A6, HIPK2, NOP53, DESI2, LEF1, TRPV2, SIRT6, IL23A, BCOR, PINX1, RMDN3, NEIL3, NLRP2, EXOC2, PBK, RGMA,
ACKR3, AS3MT, MIB1, CFAP97, MRTFA, CCAR2, GRHL3, ZNF410, RHOU, LGR6, CSMD1, NABP2, MUL1, GALNT14, ZFHX4, MUS81, TNKS2, COL18A1, HM13, TEX101, KAT8, LMLN, CIMAP1A, NLRP3, CYP2R1,
TCHHL1, CIMAP3, FLACC1, KLF14, PASD1, ODF4, CBLL2, SLC25A43, SPATA19, ZUP1, DEFB108B, ZNF396, DPH3, ADGRE4P, UBAC2, CLEC4G, LINC01193, ZACN, SLC27A1, LIN28B, MIR143, MIR184, MIR205, MIR21, MIR223,
MIR34A, MIR375, MIR425, DEFB108A, DEFB108C, MIR433, MIR451A, MIR542, MIR576, MIR590, MIR708, FCGR1CP, HBD, DEFB4B, BCC4, MIR3196, LUCAT1, MICA, COMMD3-BMI1, MIR5582

UMLS: C4721806
